# chromosome 15q24 deletion syndrome

Organism: Xenopus laevis
Source: Alliance of Genome Resources disease annotations
Evidence codes: IEA electronic annotation

A chromosomal deletion syndrome that is characterized by dysmorphic facial features, intellectual disability and seizure, has material basis in autosomal dominant inheritance of mutation in the SIN3A gene causing partial deletion of the long arm of chromosome 15.

Associated genes (2):
- sin3a.L (SIN3 transcription regulator family member A L homeolog): implicated via orthology, IEA based on SIN3A (Hsa)
- sin3a.S (SIN3 transcription regulator family member A S homeolog): implicated via orthology, IEA based on SIN3A (Hsa)

Identifier: DOID:0060395
Synonyms: 15q24 deletion; 15q24 microdeletion; 15q24 microdeletion syndrome; interstitial deletion of chromosome 15q24; SIN3A-related condition; SIN3A-related intellectual disability syndrome
Parent terms: is a autosomal dominant disease; is a chromosomal deletion syndrome; is a intellectual disability
